# SP140 (SP140 nuclear body protein)

Organism: Homo sapiens
Source: ChEA3 tissue library, all tissues
Content: genes co-expressed with the factor in samples of this tissue

Co-expressed genes (300):
TRIM22, IKZF3, HCLS1, STK4, LCP1, DOCK8, PTPRC, CD53, WIPF1, DOCK2, AC013264.1, CD48, PTPN6, GBP2, CARD11, CD79A, ANKRD44, GVINP1, SP110, NLRC5, DENND1C, CORO1A, SP100, IKZF1, APBB1IP,
RNF213, JAK3, CD19, CYTH1, RASSF5, FCRLA, PIK3CD, P2RY10, PARP14, ARHGAP30, HLA-E, ARHGAP25, SMCHD1, RIPOR2, FYB1, CD37, FCMR, FNBP1, CSK, TAP1, P2RX5, ISG20, TRAF3IP3, MYO1G, AKNA,
TRANK1, TFEB, MAP4K1, TNFAIP8, LAPTM5, CD22, MS4A1, PLEKHA2, BLK, ALOX5, NCF1C, NCKAP1L, CLEC17A, TLR6, IFI16, PTK2B, HVCN1, SMAP2, CCDC88B, DOCK10, LYN, PAX5, CYTIP, BTN3A1, NCF1B,
ARHGAP45, OAS2, ATM, ETS1, BTG1, B2M, PSMB9, IL16, FGD2, GBP5, MX2, SSH2, CTB-133G6.1, MOB3A, ITK, NCF1, LY75, AKAP13, IL21R, ARAP2, HLA-B, GPSM3, HLA-DOA, IRAG2, CDC42SE1,
SAMD9, BTN3A3, LSP1, DENND2D, TMC6, CLEC2D, RAC2, EVI2B, FCRL1, ALOX5AP, RASAL3, HLA-A, ACAP1, IL4R, STAT1, LRRK2, SASH3, PSD4, JAML, CCR7, ENTPD1, TLR10, CYLD, PCED1B, PRKCB,
PIK3CG, GIMAP5, AIM2, LIMD2, GPR174, WDFY4, THEMIS2, LYST, PPP1R16B, TNFRSF13C, EPSTI1, WAS, IRF4, FCER2, STAT6, PSTPIP1, SORL1, CD3E, IRF1, MCOLN2, SLA, RUNX3, CASP4, MX1, ITGAL,
SIPA1, CYTH4, TMEM154, TAGAP, TLR7, KIAA0040, SEPTIN1, CCDC88C, TLR1, GPR65, SELPLG, RESF1, TBC1D10C, APOBEC3G, SEMA4D, FMNL1, ACTR3, GMIP, IL2RG, PTPN22, APOL6, PTPRCAP, IRF2, CCDC69, IL32,
CFLAR, TRAC, CARMIL2, ARHGAP9, BCL2, PSME2, ZBTB32, PARP12, DDX60L, MBNL1, DOCK11, ARHGEF1, RNF149, IRF9, CIITA, TMC8, HLA-DMB, PIK3AP1, APOBEC3A, ZBP1, RCSD1, SELL, RFTN1, CASP1, CR1,
RASSF2, TLR9, VNN2, SLFN5, DGKA, PRKCH, NCF2, AOAH, INPP5D, FGD3, OAS1, FCRL2, CR2, NIN, DTX3L, SLAMF6, SH3KBP1, FCGR2B, TMEM131L, HLA-DQB1, TNFRSF14, HLA-DRB1, CD2, LPXN, LITAF,
TRBC2, PARP8, GPR15, CD180, ARHGDIB, PLXNC1, FGL2, CD226, NOD2, TREML2, DEF6, SYK, CLECL1, GCSAM, TRBV6-1, GIMAP4, ADCY7, RPS6KA1, IFI44L, EPB41, DOK3, RASGRP2, MNDA, PIM2, SYNE3,
TLR8, CTSS, MBD2, RHOH, TYK2, MAP3K5, PIK3R6, FCGR2C, IGHM, SAMD9L, ADGRE5, SLC12A6, TEP1, PIP4K2A, LAG3, RP11-330H6.5, LCP2, CXCR5, FCGR3A, ICAM3, PARP9, TNFRSF8, ITGA4, ST6GAL1, PRF1,
STAT5B, TNFRSF13B, STK17B, CSF2RB, E2F3P1, LILRB1, RUBCNL, XAF1, NIBAN1, IL10RA, MSL3, ADAR, ARAP1, EVL, USP15, HLA-C, NBEAL2, IPCEF1, ELF1, MYO1F, TRAF5, STK10, DENND3, HCK, NIBAN3
